# positive regulation of blood pressure

Organism: Homo sapiens
Source: Gene Ontology annotations
Aspect: biological process
Evidence codes: IBA biological aspect of ancestor; IDA direct assay; IEA electronic annotation; ISS sequence or structural similarity

Any process in which the force of blood traveling through the circulatory system is increased.

Genes annotated directly (9):
- MIR17 (microRNA 17): involved in, ISS (occurs in heart right ventricle)
- CARTPT (CART prepropeptide): involved in, IDA PMID:11711504
- QRFP (pyroglutamylated RFamide peptide): involved in, ISS; IEA
- OR51E2 (olfactory receptor family 51 subfamily E member 2): involved in, ISS; IEA
- GLP1R (glucagon like peptide 1 receptor): involved in, IBA; IEA
- TAC3 (tachykinin precursor 3): involved in, IBA
- TBXA2R (thromboxane A2 receptor): involved in, IBA; IEA
- NPFF (neuropeptide FF-amide peptide precursor): involved in, IBA; IEA
- ID2 (inhibitor of DNA binding 2): involved in, ISS; IEA

Genes annotated directly: involved in, IEA (8):
- ADORA1 (adenosine A1 receptor)
- ADRA2B (adrenoceptor alpha 2B)
- AVPR1A (arginine vasopressin receptor 1A)
- AVPR2 (arginine vasopressin receptor 2)
- CYBA (cytochrome b-245 alpha chain)
- OXT (oxytocin/neurophysin I prepropeptide)
- TACR1 (tachykinin receptor 1)
- TACR3 (tachykinin receptor 3)

Further genes annotated to more specific terms (13):
TPM1, PTPN1, SPX, ENG, NMU, ADRB1, ADRA1A, HSD11B2, CYP11B2, NR2F2, RARRES2, AVP, ACE

Identifier: GO:0045777
Synonyms: up regulation of blood pressure; up-regulation of blood pressure; upregulation of blood pressure
Parent terms: is a regulation of blood pressure
Child terms with annotated genes: positive regulation of systemic arterial blood pressure (14); positive regulation of blood pressure by epinephrine-norepinephrine (3)
